# Elevated urinary glycolic acid level

Organism: Homo sapiens
Source: Human Phenotype Ontology gene annotations

The amount of glycolic acid in the urine, normalized for urine concentration, is above the upper limit of normal.

Genes with this phenotype in their diseases (1):
- AGXT (alanine--glyoxylate aminotransferase): primary hyperoxaluria type 1 (OMIM:259900, 1/1)

Identifier: HP:6000431
Parent terms: is a Elevated urinary monocarboxylic acid level
